Organism: Homo sapiens
Source: Enrichr library GO Biological Process 2026
Set type: genes annotated to a Gene Ontology biological process
Resource: http://www.geneontology.org/

Genes (22):
GGT1, SUCLG1, NME1, NUDT7, OPLAH, MPST, TXN2, FMO1, DPEP2, CHAC1, NUDT19, MLYCD, SUCLG2, NUDT8, FITM2, GGT7, CHAC2, ACAT1, GGT5, DPEP1, TST, SUCLA2

Gene set: Sulfur Compound Catabolic Process (GO:0044273)
